Organism: Homo sapiens
Source: CellMarker 2.0
Tissue: Lymphoid tissue
Condition: normal

Marker genes (1):
- CR2 (complement C3d receptor 2): reported as CD21; experiment (PMID 32473779)

Cell type: Follicular dendritic cell, Lymphoid tissue
Cell Ontology: CL:0000442
Papers: Developmental stages of tertiary lymphoid tissue reflect local injury and inflammation in mouse and human kidneys. Kidney international 2020 (PMID 32473779)
